Relations of Homo sapiens BFSP2 in MSigDB transcription factor motif sets, through Pathway Commons

BFSP2 has its expression controlled by FOXM1; LEF1; REPIN1; VDR.